demethylation
Homo sapiens, Gene Ontology annotations

The process of removing one or more methyl groups from a molecule.

Identifier: GO:0070988
Parent terms: is a metabolic process
Child terms with annotated genes: protein demethylation (1); oxidative demethylation (11)
Aspect: biological process
Evidence codes: IDA direct assay; IEA electronic annotation

Genes annotated directly (3):
- ALKBH4 (alkB homolog 4, lysine demethylase): involved in, IEA
- MMACHC (metabolism of cobalamin associated C): involved in, IDA PMID:19801555
- POR (cytochrome p450 oxidoreductase): involved in, IEA

Further genes annotated to more specific terms (12):
ALKBH1, ALKBH7, CYP1A2, CYP2C8, CYP2C9, CYP2D6, CYP3A4, CYP3A43, CYP3A5, CYP3A7, JMJD6, PHF2
